mmu-miR-325-5p
Mus musculus, RegNetwork

Targets (6):
- Ago1 (argonaute RISC catalytic subunit 1)
- Atrx (ATRX, chromatin remodeler)
- Celf1 (CUGBP, Elav-like family member 1)
- Gsk3a (glycogen synthase kinase 3 alpha)
- Rnf146 (ring finger protein 146)
- Slc49a4 (solute carrier family 49 member 4)
